# long-chain acyl-CoA hydrolase activity (GO:0052816)

Organism: Mus musculus
Source: miEAA, GO Annotations indirect mature

microRNAs (20):
- mmu-miR-466i-3p
- mmu-miR-377-3p
- mmu-miR-466a-3p
- mmu-miR-297b-3p
- mmu-miR-342-3p
- mmu-miR-710
- mmu-miR-1b-5p
- mmu-miR-466o-3p
- mmu-miR-1843a-3p
- mmu-miR-149-5p
- mmu-miR-466p-3p
- mmu-miR-362-3p
- mmu-miR-466m-3p
- mmu-miR-466d-3p
- mmu-miR-466c-3p
- mmu-miR-466f-3p
- mmu-miR-466b-3p
- mmu-miR-467g
- mmu-miR-466e-3p
- mmu-miR-329-3p
